# ARHGAP35 (Rho GTPase activating protein 35)

Organism: Homo sapiens
Source: ChEA3 tissue library, muscle
Content: genes co-expressed with the factor in samples of this tissue

Co-expressed genes (300):
GSK3B RALGAPB MAGI1 ZNF827 TJP1 PHB1P2 ARHGEF11 PROX1 DIP2B RASAL2 FGD6 NF1 DIDO1 ARFGEF2 NSD1 HUWE1 ERC1 EP300 TNIK RAPGEF2 WNK1 MTCL2 HDAC1P2 ZNF318 ATXN1L
EXOC6B ZNF134 IGF2R HECTD4 MPDZ NCOA2 MED12L ABLIM1 HIVEP1 TEAD1 YLPM1 RBFOX2 UBR4 BTBD7 HERC2 DENND5B TAS2R15P FILIP1 TTC28 BPTF AAK1 NR2C2 CTD-2027I19.2 PHC1P1 GAB1
ATXN2 CDC42BPB UBE4B AL121578.5 PDLIM1P4 BTF3L4P4 ZNF609 PLET1 NCOA6 STRN DNAH10OS MTOR AGO1 ANKRD17 CHD6 HELZ CTC-260E6.7 COX6CP13 ARID2 ATP11A RNF216 ZKSCAN2 LRP6 HTT FAM120B
SETD2 RP11-93M12.1 GPR171 AC114812.9 REST FOXK1 CDCA4P1 ASXL2 CDS2 PRICKLE1 UTRN LMTK2 BMPR2 PRR14L CUX1 WDFY3 MEF2A ALS2 FAM193A FRY UBE2H RAB11FIP1P1 VLDLR KDM3B BMPR1A
MYOCD ARSDP1 RP11-849F2.7 RP11-263K4.1 ESRRG RP6-149D17.1 RUNX1T1 XPO4 RP11-46A10.6 NAV1 KMT2A MAPK1 HSPG2 DOP1A GTF3AP2 CAMK2D BICD1 NIPBL MED13L RP11-300D11.3 PHACTR2P1 RP11-677M14.6 CHD8 KIF21A APOBEC4
FKBP1AP2 MCC CTD-2339M3.1 OR52H1 RP11-82O19.2 TANC2 DYNC1H1 FITM2 FAM168A CADPS HEATR5B PHF21A MAP1B FBXO38 SLC22A23 SPTBN1 TRAPPC10 OCLM GOLIM4 DRC2 ZNF608 CLASP1 TRRAP CDK13 GBF1
RP11-383J24.2 TMPPE RGP1 SLC38A1 CAMSAP2 SIK3 RP11-214K3.5 IGF1R EIF4EBP2 RTL6 TECTA DAG1 ARID1A BRD10 TEX2 RP11-342L8.2 SPECC1L FIGN FBXO30 CFL1P3 DICER1 RP11-98H4.4 SNX19 USP34 ITSN1
GATAD2B TCF20 PRH2 RP11-274E6.1 HDAC9 LNPEP ATXN1 ATP5MFP6 USP32 ZMAT4 CIMIP7 RP11-415D17.1 OR1AA1P RSL24D1P8 COQ10BP2 LARP1 ILDR2 PRSS48 RBSN SH3D19 CBX5 AFF2 ALMS1 AC021876.4 ICE1
ERBB4 DMXL1 RP11-73M18.11 VN1R83P AC080125.1 DYRK2 OR13K1P AC092159.1 ZFHX2 CDYL PBRM1 CPEB4 SLC25A39P1 TULP4 ERC2 TGFB2 TP53BP1 SETP12 ZMIZ1 FAM186B ATRN PKP2 VEZT POGZ KIDINS220
PLEKHM3 ZKSCAN8 BTRC AREL1 GCNT2P1 PKD1 HIPK1 ARHGAP5 KAT6B AFF4 NUDT4 LRRC37A15P PPP1R9A GLG1 TMEM245 CBL CLCN6 CDK8 LRBA RLIMP2 ZNF398 ZDBF2 KCNA4 MAML3 DYRK1A
RYR2 RP11-93L14.1 ZNF418 OR7E7P POPDC1 SMCR8 MARK1 SPG11 AGAP1 HIPK2 RP11-667M19.9 DNAJC19P8 SH3PXD2A RP11-8P13.1 CSRNP2 CTNNA3 SACS MED13 EPHA4 TET2 AFF3 BICRAL PTPN21 HIGD1AP6 MAST4
SYNRG USP9X AIG1P1 ZNF236 DDX18P1 AC024067.1 KRT8P24 APC ARHGEF12 MYO9A MYOZ2 ATP2B4 SYDE2 ALPK2 PSMD10P1 PBX1 WWC3 CTBP2P8 VCL QSER1 KIAA0232 RPL17P17 GOLGA3 SP1 NPY6RP
